Gene set: PMC3678724 F1
Species: Homo sapiens
Database: Enrichr library PFOCR Pathways 2023
Study: PMC3678724
Set type: genes read from a pathway figure of a published paper
Resource: https://pfocr.wikipathways.org/

Genes (11):
BAD, MDM2, MTOR, NF1, PDK1, PHF20, PTEN, RHEB, TSC1, TSC2, VHL
